Organism: Gallus gallus
Source: miEAA, miRBase Cluster precursor

microRNAs (2):
- gga-mir-1582
- gga-mir-1553

microRNA set: chr7 23825890 23871898
